Organism: Homo sapiens
Source: Harmonizome dataset PFOCR Pathway Figure Associations 2023
Set type: pathway

Genes (22):
BDNF, BFAR, DAXX, EGF, FADD, FAF1, FAS, FGFR2, KMO, MAP2K4, MAP2K5, NGF, PDCD4, SMAD5, TGFB2, TGFBR1, TGFBR3, TNF, TNFAIP6, TNFRSF21, TRADD, UBC

Gene list: PMC2704571__F2
Diagrammatic representation of hormone therapy-induced changes in gene expression in the dorsal raphe block (Pathway Figure Optical Character Recognition, )
Study: PMC2704571
Link: https://pfocr.wikipathways.org/figures/PMC2704571__F2.html
